Organism: Mus musculus
Source: Enrichr library MGI Mammalian Phenotype 2017
Set type: genes associated with a phenotype

Genes (11):
Pomt2, Lama1, Col4a1, Slc31a1, Tfap2c, Ugcg, Pomt1, Ptbp1, Plod3, Pofut2, Fktn

Set: MP:0003954 abnormal Reichert's membrane morphology
